microRNA set: hsa04722 Neurotrophin signaling pathway
Species: Homo sapiens
Database: miEAA, miRWalk Pathways mature

microRNAs (219):
hsa-miR-518b, hsa-miR-765, hsa-miR-195-5p, hsa-miR-200b-3p, hsa-miR-302c-3p, hsa-miR-365a-3p, hsa-miR-24-2-5p, hsa-miR-1260b, hsa-miR-183-5p, hsa-miR-23a-3p, hsa-miR-92a-3p, hsa-miR-29c-3p, hsa-miR-181a-5p, hsa-miR-378a-3p, hsa-let-7b-5p, hsa-miR-140-3p, hsa-miR-32-5p, hsa-miR-18a-3p, hsa-miR-218-5p, hsa-miR-608, hsa-miR-1229-3p, hsa-miR-146b-5p, hsa-miR-497-5p, hsa-miR-335-5p, hsa-miR-192-5p,
hsa-miR-24-3p, hsa-miR-126-3p, hsa-miR-133a-3p, hsa-miR-30d-5p, hsa-miR-222-3p, hsa-miR-205-5p, hsa-miR-181c-5p, hsa-miR-760, hsa-miR-1-3p, hsa-miR-384, hsa-miR-122-5p, hsa-miR-20a-5p, hsa-miR-489-3p, hsa-miR-16-5p, hsa-miR-193b-3p, hsa-miR-136-5p, hsa-miR-132-3p, hsa-miR-125b-5p, hsa-miR-605-5p, hsa-miR-27b-3p, hsa-miR-1180-3p, hsa-miR-194-5p, hsa-mir-31, hsa-let-7a-5p, hsa-let-7c-5p,
hsa-miR-197-3p, hsa-miR-141-3p, hsa-miR-143-3p, hsa-miR-302b-3p, hsa-miR-630, hsa-let-7g-3p, hsa-miR-125a-5p, hsa-miR-34b-5p, hsa-miR-93-3p, hsa-miR-30a-5p, hsa-miR-375-3p, hsa-miR-224-5p, hsa-miR-374b-5p, hsa-miR-200a-3p, hsa-miR-30e-3p, hsa-miR-31-3p, hsa-miR-373-3p, hsa-miR-380-5p, hsa-miR-150-5p, hsa-miR-337-3p, hsa-miR-149-5p, hsa-miR-96-5p, hsa-miR-199a-3p, hsa-miR-196a-5p, hsa-miR-617,
hsa-miR-23b-3p, hsa-miR-151a-5p, hsa-miR-106b-5p, hsa-miR-330-3p, hsa-miR-615-3p, hsa-miR-1303, hsa-miR-423-3p, hsa-miR-124-3p, hsa-miR-509-3p, hsa-miR-9-5p, hsa-miR-30e-5p, hsa-miR-455-3p, hsa-miR-21-5p, hsa-miR-204-5p, hsa-miR-423-5p, hsa-miR-708-5p, hsa-miR-485-5p, hsa-miR-1285-3p, hsa-miR-30a-3p, hsa-miR-877-3p, hsa-miR-504-5p, hsa-miR-30b-5p, hsa-miR-34a-5p, hsa-miR-26b-5p, hsa-miR-216a-5p,
hsa-miR-34b-3p, hsa-miR-223-3p, hsa-miR-28-5p, hsa-miR-217-5p, hsa-miR-877-5p, hsa-miR-17-5p, hsa-miR-185-5p, hsa-miR-625-5p, hsa-miR-449a, hsa-miR-7-5p, hsa-miR-203a-3p, hsa-miR-433-3p, hsa-miR-15b-5p, hsa-miR-296-3p, hsa-miR-221-3p, hsa-miR-451a, hsa-miR-210-3p, hsa-miR-132-5p, hsa-miR-18a-5p, hsa-miR-1296-5p, hsa-miR-331-3p, hsa-miR-425-5p, hsa-miR-328-3p, hsa-miR-483-5p, hsa-miR-935,
hsa-miR-15a-5p, hsa-miR-769-3p, hsa-miR-503-5p, hsa-miR-193b-5p, hsa-miR-320a-3p, hsa-miR-198, hsa-miR-29a-3p, hsa-miR-342-3p, hsa-miR-155-3p, hsa-miR-153-3p, hsa-miR-148a-3p, hsa-miR-296-5p, hsa-miR-339-5p, hsa-miR-320b, hsa-miR-330-5p, hsa-miR-149-3p, hsa-miR-215-5p, hsa-miR-598-3p, hsa-miR-199a-5p, hsa-miR-191-5p, hsa-miR-1910-5p, hsa-miR-622, hsa-miR-378a-5p, hsa-let-7g-5p, hsa-miR-376a-3p,
hsa-miR-31-5p, hsa-miR-101-3p, hsa-miR-22-3p, hsa-miR-320c, hsa-miR-145-5p, hsa-miR-184, hsa-miR-219a-5p, hsa-miR-181b-5p, hsa-miR-181d-5p, hsa-miR-548b-3p, hsa-miR-612, hsa-miR-744-3p, hsa-let-7f-5p, hsa-miR-346, hsa-miR-128-3p, hsa-miR-10b-5p, hsa-miR-106b-3p, hsa-miR-1914-3p, hsa-miR-302d-3p, hsa-miR-214-3p, hsa-miR-26a-5p, hsa-miR-519d-3p, hsa-miR-34c-5p, hsa-miR-193a-5p, hsa-miR-10a-5p,
hsa-miR-186-5p, hsa-miR-744-5p, hsa-miR-98-5p, hsa-miR-421, hsa-miR-562, hsa-miR-152-3p, hsa-miR-137-3p, hsa-miR-1226-3p, hsa-miR-345-5p, hsa-miR-340-3p, hsa-miR-142-3p, hsa-miR-29b-3p, hsa-miR-27a-3p, hsa-miR-200c-3p, hsa-miR-766-3p, hsa-miR-129-1-3p, hsa-miR-1301-3p, hsa-miR-33a-5p, hsa-miR-146a-5p, hsa-miR-484, hsa-miR-148b-3p, hsa-miR-151a-3p, hsa-miR-100-5p, hsa-miR-140-5p, hsa-miR-485-3p,
hsa-miR-769-5p, hsa-miR-196b-5p, hsa-miR-302a-3p, hsa-miR-324-5p, hsa-miR-182-5p, hsa-miR-30c-5p, hsa-let-7e-5p, hsa-miR-92b-3p, hsa-miR-454-3p, hsa-miR-429, hsa-miR-424-5p, hsa-miR-155-5p, hsa-miR-103a-3p, hsa-miR-19a-3p, hsa-miR-652-3p, hsa-miR-25-3p, hsa-miR-93-5p, hsa-miR-130b-5p, hsa-miR-107
